UGT1A9 (Homo sapiens): relations recorded in curated interaction databases

UGT1A9 interacts with ABHD12 (BioGRID) [PMID 33961781]; CDK15 (IntAct/BioGRID) [PMID 28514442, 33961781]; DSG4 (BioGRID) [PMID 33961781]; ESYT1 (IntAct/BioGRID) [PMID 28514442, 33961781]; GLP1R (BioGRID) [PMID 28597972]; HLA-C (BioGRID) [PMID 33961781]; PON2 (BioGRID) [PMID 33961781]; RNF123 (BioGRID) [PMID 29676528]; UGT1A1 (IntAct) [PMID 20610558]; UGT1A10 (IntAct/BioGRID) [PMID 20610558, 28514442, 33961781]; UGT1A3 (IntAct) [PMID 20610558]; UGT1A4 (IntAct) [PMID 20610558]; UGT1A6 (IntAct) [PMID 20610558]; UGT1A7 (IntAct/BioGRID) [PMID 20610558, 28514442, 33961781]; UGT1A8 (IntAct) [PMID 20610558]; VSIG8 (BioGRID) [PMID 33961781]; WDR20 (BioGRID) [PMID 33961781].